enzyme-directed rRNA pseudouridine synthesis
Homo sapiens, Gene Ontology annotations

The intramolecular conversion of uridine to pseudouridine during ribosome biogenesis where the enzyme specifies the site that becomes pseudouridylated without using a guide RNA.

Identifier: GO:0000455
Parent terms: is a rRNA pseudouridine synthesis
Aspect: biological process
Evidence codes: IBA biological aspect of ancestor; IEA electronic annotation; IMP mutant phenotype

Genes annotated directly (2):
- DKC1 (dyskerin pseudouridine synthase 1): involved in, IMP PMID:25219674
- TSR3 (TSR3 ribosome maturation factor): involved in, IMP PMID:27084949; IBA; IEA

Genes annotated directly: involved in, IBA (4):
RPUSD4, RPUSD2, RPUSD1, RPUSD3
